# detrusor muscle of ventral bladder neck

Organism: Mus musculus
Source: Alliance of Genome Resources curated wild-type expression
Aspect: anatomical structure

Genes expressed here (33):
- Six4 (sine oculis-related homeobox 4): (TS23, RNA in situ)
- Ldb3 (LIM domain binding 3): (TS23, RNA in situ)
- Rxrb (retinoid X receptor beta): (TS23, RNA in situ)
- Cops3 (COP9 signalosome subunit 3): (TS23, RNA in situ)
- Dcun1d3 (defective in cullin neddylation 1 domain containing 3): (TS23, RNA in situ)
- Hoxc8 (homeobox C8): (TS23, RNA in situ)
- Tomm6 (translocase of outer mitochondrial membrane 6): (TS23, RNA in situ)
- Plxna2 (plexin A2): (TS23, RNA in situ)
- Dnmt1 (DNA methyltransferase 1): (TS22, RNA in situ); (TS23, RNA in situ)
- Wdfy2 (WD repeat and FYVE domain containing 2): (TS23, RNA in situ)
- Hmbox1 (homeobox containing 1): (TS23, RNA in situ)
- Lztr1 (leucine-zipper-like transcriptional regulator, 1): (TS23, RNA in situ)
- Foxk2 (forkhead box K2): (TS23, RNA in situ)
- Qrich1 (glutamine-rich 1): (TS23, RNA in situ)
- Kdm1a (lysine (K)-specific demethylase 1A): (TS22, RNA in situ)
- Pcgf3 (polycomb group ring finger 3): (TS23, RNA in situ)
- Mnt (max binding protein): (TS23, RNA in situ)
- Deaf1 (DEAF1, transcription factor): (TS23, RNA in situ)
- Pias1 (protein inhibitor of activated STAT 1): (TS23, RNA in situ)
- Uhrf2 (ubiquitin-like, containing PHD and RING finger domains 2): (TS23, RNA in situ)
- Elf2 (E74-like factor 2): (TS23, RNA in situ)
- Pou3f1 (POU domain, class 3, transcription factor 1): (TS23, RNA in situ)
- Crip2 (cysteine rich protein 2): (TS23, RNA in situ)
- Pknox1 (Pbx/knotted 1 homeobox): (TS23, RNA in situ)
- Lims2 (LIM and senescent cell antigen like domains 2): (TS23, RNA in situ)
- Hand2 (heart and neural crest derivatives expressed 2): (TS23, RNA in situ)
- Myt1l (myelin transcription factor 1-like): (TS23, RNA in situ)
- Sox2 (SRY (sex determining region Y)-box 2): (TS23, RNA in situ)
- Kif1b (kinesin family member 1B): (TS23, RNA in situ)
- Brd9 (bromodomain containing 9): (TS23, RNA in situ)
- Cnot7 (CCR4-NOT transcription complex, subunit 7): (TS23, RNA in situ)
- Ring1 (ring finger protein 1): (TS23, RNA in situ)
- Trim8 (tripartite motif-containing 8): (TS23, RNA in situ)

Identifier: EMAPA:30123
Parent terms: part of detrusor muscle of bladder; part of ventral bladder neck
